Organism: Caenorhabditis elegans
Source: WormEnrichr library GO Biological Process AutoRIF Predicted zscore
Set type: genes predicted for the term from their co-expression with genes already linked to it

Genes (200):
aat-5 acy-1 acy-3 aex-3 afd-1 akap-1 alg-1 apl-1 asd-2 atgp-1 bam-2 C02B10.3 C05A9.2 C11E4.6 C17H11.6 C34F6.10 camt-1 cbp-1 ccch-1 ceh-18 clip-1 crh-1 csnk-1 daf-16 daf-5
deb-1 dep-1 din-1 dip-2 dlk-1 dmd-7 dnbp-1 dsh-1 dyc-1 dyn-1 dys-1 egl-10 egl-15 egl-19 egl-30 egl-44 egl-8 elt-3 exc-5 F07C6.4 F26F12.3 F28C1.3 F32B5.7 F33G12.6 F39C12.1
F43B10.1 F46G10.2 F49E2.5 F53A10.2 F54E4.3 F57A8.1 F57G12.1 fln-2 frl-1 frm-1 frm-3 frm-7 gar-3 gfrl-1 gid-2 gpb-1 grk-1 hda-4 hif-1 hlh-30 ifbp-1 iff-2 inx-1 inx-5 ist-1
jac-1 jmjd-3.1 jph-1 K02A6.3 K05F1.6 K09F5.6 K10C3.4 kin-2 kin-20 kin-29 kin-36 kola-1 kpc-1 ldb-1 let-23 let-526 let-756 lin-14 lin-17 lin-59 lst-2 M02E1.1 mab-31 magu-2 mca-2
mef-2 mig-38 miz-1 mnk-1 mpz-1 mvk-1 myo-2 myo-6 ncl-1 ncr-1 ncx-2 nep-26 nhr-1 nhr-14 nhr-173 nhr-19 nhr-3 nhr-88 nhr-97 nhx-4 nlg-1 nsy-1 pac-1 par-1 pat-12
pef-1 pes-4 pha-4 pitp-1 pkc-1 plc-1 plx-1 pptr-1 pqn-18 pqn-41 pqn-62 pry-1 ptp-1 ptp-3 R04E5.8 ras-1 rbc-1 rga-5 rgs-6 rhgf-3 rho-1 rig-3 rpm-1 rsbp-1 saeg-1
scd-1 sek-1 sem-4 shn-1 slo-1 sma-9 smp-1 snf-11 soc-2 somi-1 spv-1 sup-12 sup-37 T01D3.3 T13H5.1 T19C3.4 T23F2.2 T28D6.4 tag-278 tax-6 tmem-184 tpa-1 tps-1 twk-8 unc-103
unc-13 unc-16 unc-36 unc-43 unc-44 unc-49 unc-53 unc-68 unc-70 unc-73 unc-82 unc-83 unc-9 unc-94 unc-96 vab-3 vhp-1 W05F2.4 W06H8.6 wdfy-3 Y47A7.2 Y54G2A.11 ZC190.4 zfh-2 zfp-1

Gene set: positive regulation of MAP kinase activity (GO:0043406)
